# TARDBP HepG2 (part 2 of 2)

Organism: Homo sapiens
Source: ENCODE eCLIP, as collected in the RBP Gene Set Collection v1.0
Content: genes whose RNA carries reproducible eCLIP peaks of the protein in the named cell line

Bound RNAs, continued:
U2AF2 BCAN-AS2 PSMA4 LMTK1 VTI1A LIMA1 CDC25B RYK TGFBR2 FOXK2 STARD13 ARFGAP2 DDAH1 STKLD1 STK39 NAPB RC3H1 KLF15 ORC4 FBXO38 PSMA3-AS1 RPRD2 ATRNL1 RASSF4 FARP1
CTNS SPRY1 FOSL2 TRIM25 KIAA1671 DYNLL2 ASB3 STK36 PRODH2 MAFF MALRD1 PROX1 DYNC2I1 CAMSAP1 BOK-AS1 CYGB ADIPOR2 PTPN1 SEC23A AKAP11 CSNK1D CIC ZMYM6 SLC38A6 CAPN10
SLC29A3 KLF6 HDAC6 NDUFA11 NUP88 SRP68 TMEM248 GLUD1 HIF1AN AGPS DISC1 CHEK2 SEC63 YAP1 WARS2-AS1 TRPM7 TMEM63A UBR4 SLC35D1 CNOT1 PCM1 FRAS1 ARIH2 TTC6 FKBP1B
DUXAP9 SANBR GFRA1 ARFGEF1 CLHC1 CNTNAP1 MAST2 WDR25 RHOXF1 LRBA SLC66A2 NT5E RAB28 SHLD1 SCAMP5 NAA15 RYR2 SCN1A C11orf58 INSR APOA2 PURPL RPS6KA3 SDC2 PIP5K1B
GNAS NDST1 ANKMY2 NOAZFP STX10 DCAF4 MCF2L LRRFIP1 MBP ZNF605 FERMT2 CCNY-AS1 VRK2 ZDHHC9 EIF5B SP1 TRAPPC8 TBX3 EXOSC10 UBOX5 IGFBP4 FRMD3 RNF213 NMT2 NPC2
R3HDM1 DENND5A RAB20 MED28 WWC1 NBPF3 SPOPL-DT SELENOF RERE KCNG3 NF2 GOPC SEPTIN11 ZMIZ1-AS1 SLC43A2 TMEM123 IDE CDC73 NUFIP2 MAGI3 RHOC CYTOR RHOBTB3 KLF3 RTEL1-TNFRSF6B
BIRC3 PRLR TFAM MRPL21 RALGPS1 ZNF704 SKI HMGA2 PNPLA7 ASB7 SLAIN2 MTCL2 ASGR1 FBXW4 MLLT6 ARID4B CLASP2 BMS1P4-AGAP5 GPBP1 SLC30A7 SORBS3 PI4K2B ABCC1 NUMB DDX46
ESPN SELENOP CCDC50 TLK2 PPP1R13B TRIM65 FBXO33 SMIM38 STXBP4 ACVR2A TSR1 MLLT1 DYRK1A LINC02641 DIRAS1 PRKCD EXOC7 PVALEF KIFC1 IDH3G DPH7 CDH2 SREK1 GFPT1 SRSF10
NTM PTAFR FBXO11 MYCBP2 BTBD19 XAF1 SYMPK LASP1 RDX VOPP1 BSG FAF2 ZFHX2-AS1 SIL1 PANK3 GRSF1 ALMS1 TBC1D22A CEP43 GRK5 ARHGEF2 TTF2 MAGED2 BCAT1 POGLUT2
MINK1 TYRO3 TPD52 CEP295 DCUN1D2 SLC17A1 PCBD2 SP3 ASMTL PDPK1 YES1 TRPM4 SUFU ITGA9-AS1 ANKRD12 RETSAT SLC4A3 BPIFB2 UBE2L3 TESC DIXDC1 SMIM17 CBL CNBP EEIG1
HERC3 MFNG CHD3 PHRF1 TERT MAT1A SPATA13 ZC3H3 TMEM178A RFLNA TMEM25 STK40 SEMA4B NECTIN4 CSNK1G3 ZXDC ANXA4 SRCIN1 ATIC DAP EHMT1 ILKAP ATP2B4 TRAK1 ANKLE1
PEPD MTMR14 LRRC45 IFNGR2 BAHCC1 MTPN ZNF44 XPO1 LDB1 MON1B NPAS2 SLC25A33 DPP4 CHKA CLASP1 TPP2 PHF10 LINC-PINT LRRC8E BICRA PDXP SEPTIN9 HERC2 SLC7A6 MAP3K4
ADAMTS10 CCDC146 TAF8 B4GAT1-DT TTBK2 UBR2 CNOT4 ATAD1 AHSA2P NOP58 TTC19 N4BP1 LINC01881 LINC02532 PSD4 FBXO42 SNHG22 LRRC75B METTL15 ZDHHC21 FN3KRP BRD1 TSPAN14 PIGU NBPF1
ZNF627 TMEM9 COMMD6 ADGRD1 TMEM97 ETV5 POR TPRN SCRN1 ASAP1 PSPH KIAA0319L EVA1A SLC5A9 BRD4 BIRC6 CHD6 SAMD4A SBF1 FOXN2 PTP4A3 ST7L ZGPAT PMF1 SLC2A9
SCGB2B2 DLG1 DNAJC5 ARID1B SMG7 SEMA7A ZNF620 RRAS2 GOSR1 MMADHC-DT CTNNBIP1 ALDH1L1 PGPEP1 POC1B SLC43A1 CYSTM1 HELZ-AS1 MEMO1 PCBP2 PIGQ VPS13D TMEM175 HNF1A-AS1 ZNF443 NADK
MYO9B CDK13 XRCC5 SLC12A4 ZFC3H1 ZCCHC14-DT RNU2-58P CUL4A SLC30A3 NEDD4L WDTC1 IFT172 UNC93B1 ROBO1 BIVM UMPS YWHAE NUDCD3 LINC01503 HMBOX1 TET3 ZNF529 ZCCHC17 TXNDC11 PCCB
STAG1 NOC3L THRB LMNB2 RNASE4 ATXN10 SIAH1 LINC01605 TNFRSF1A LINC02937 CCDC142 UPK3A PHF23 KAZN CEACAM16-AS1 PRKD3 SGK3 MCTS2 PPIL2 NUMA1 CSF1 RNF121 MALAT1 TTTY10 OSBPL11
SH3TC1 CHD4 ANXA5 SPECC1L ASB13 CRYBB2P1 PISD LINC02614 SPACA7 NOTCH2NLB CUEDC1 LINC00598 CYFIP1 SLC29A4 OTX1 LNCSRLR PLEKHA6 LATS2 PHC2 AARS1 PHACTR4 PNISR PCNX1 ZNF71 SEC24C
ZNF609 GPATCH2L TBX21 ADAMTSL4-AS2 SAMD5 TMEM198 RPN2 XTBD1 ACP6 POLR3A ADI1 TRIM33 HIVEP1 TRAPPC10 MRRF RAB11FIP3 SLC26A11 AHCYL2 LY6G5B FRY ABAT PRXL2A DDX27 MATR3 ARL5B
FNTB NFIC MSH3 HABP4 PCDHGB1 DCAF12 CEP164 ERBB3 PDE10A THUMPD3 TAS2R14 RRP8 TMEM116 TAOK1 SEPSECS-DT DBNL SMYD3 CREBBP OGDH VEZF1 ATP6V1G1 DDI2 ATP11C SEC16A ATL2
ERC1 ESRP2 LARS1 PAWR GTF2H3 SMIM7 PTPRA ARSG EPS8 APPL1 SH3BP2 ADCY1 RBAK-RBAKDN ALDH4A1 EMP2 NAPA-AS1 CYBC1 ZNF707 ZSWIM9 ZNF236 RIPOR3 ZNF664 VGLL4 LINC02789 LRWD1
GPR52 HADHA FAM174A PTPRG DAB1 TMEM74B PDCD6 NGEF PSMD14 POLR1G SERINC2 NBPF12 POLR1A SMAD2 FAM168A SLC25A37 NCOR2 MAPKAPK2 BMERB1 ACYP2 HOMER2 PRSS53 MELTF ACAD10 STK38
EVL NDUFA12 ABHD4 PCSK9 DUSP9 STAP2 RCOR3 MBNL3 ZNF274 PROSER1 MTMR3 ETS2 SATB2 SMYD2 MAP3K13 SUPT5H TMEM230 CKMT2-AS1 DCBLD1 MTR NSDHL CHPT1 TNFRSF19 KIAA0232 PALM2AKAP2
SLC38A5 SH3PXD2A THAP8 TMEM182 NADSYN1 RPL22 ROCK2 EXOSC7 BACH1 QKI ACVR1B LFNG GTPBP4 EIF4ENIF1 DIRC3 EPN1 NIBAN2 SNHG14 PVR EXT1 NECAB3 IPO11 APOB UBAP1 TRAF3IP2-AS1
EIF3B RPS10-NUDT3 ECT2 KTN1 PEX11B LEMD3 WASHC5 LINC00667 TPST1 ZNF691 MRTFA SESTD1 NUTM2B-AS1 TLCD4-RWDD3 DUSP6 TCEA2 HIVEP2 SNORD108 PROM1 PDIA5 TEAD3 EXOC2 SORCS2 MAP2K5 ZNF333
STK32C ZSCAN22 DOK6 VASN CELF1 HPS4 MGST2 MELK DHX37 PSMD3 BRD9 YTHDF2 TLN2 SUMF1 TINAGL1 PPP2R5C ERRFI1 SYTL1 CDC123 EIF3D HP1BP3 NBPF10 PPP1R42 KIZ NOTCH2NLA
TLE3 UBE3A ZBTB20 FREM1 ACSF3 IMPA1 INPP5A MPHOSPH6 APOL6 ARMC6 NDRG1 VPS26B SEH1L IL6ST ALCAM ZNF407 RBL1 CASKIN1 FMNL2 VTI1B PTCHD4 PPTC7 ZBTB34 KAZALD1 BAZ1A
AEBP2 MKLN1 ACSF2 AKR1C1 ZCCHC2 F11 PDCD4 MCTS1 SLC36A1 XPO7 GPR75 ARSB MIR924HG ECHDC1 CSNK2A1 SLC39A9 RANBP10 SGPL1 STARD3NL VPS13A SPN DUS2 SCFD2 STAM2 NPC1
CLEC4F PPT2 ETV6 TMC7 ACACA EPC1 MED27 NAT10 UHMK1 CCNI ITSN2 CHFR PTPRF PLK3 FNTA HAAO CDC42SE1 NIPSNAP2 NCAL1 ERICH1 SORBS2 PTPRJ OXNAD1 EIF2AK1 RNF24
SNORA74A EP300 NCK1 MEF2D OSER1 USP15 BRSK2 PCGF2 MYO1E ATPAF1 VMP1 SLC38A3 CSE1L EPS15L1 TRIM24 PANK1 PDE7A WDR27 AAK1 URI1 LDLRAD1 BMP4 DYNC1LI2 ZNF573 UTP18
STK4 PKNOX1 FAT1 GPR173 FER GIPC2 WDR82 ZNF546 LAMP2 MED13 MRPS9 KIF5B ATXN2 CDK5RAP2 CLCN6 TOP6BL SLC6A6 UIMC1 NR2F2-AS1 SLC25A26 SPMIP5 TMEM94 NUB1 LIG3 ADCY6
TRPC1 DSTYK QDPR HIPK2 PCF11 TPM4 PEX14 MLXIP MAGI2 SERPINB9 FAM20A PIBF1 SPIDR HIKESHI COQ8A NOS1AP CERK WWOX PLEKHA3 UBE2G1 POLE4 ITGB5 PRPF40A IL17RB ADAT2
PSMA2 AGAP1 GPALPP1 EPB41L5 SLC10A7 ZNF740 P4HA1 PTPRM PCK1 SUCLA2 ATP6V0B SLC41A3 ERI1 REEP4 RNF216 ENC1 HSPA4 BLACAT1 FAM20C PHF14 CEP170B TAF1 LINC02519 CRKL PDCD6-AHRR
SS18 ZBTB4 LRRC3 RAB10 WWTR1 ZNF275 DDC CASD1 PUS10 TNFAIP3 SLC25A40 BTAF1 CEP63 STT3B TEAD4 CYB5B HDAC2-AS2 DYNC1I2 UVSSA VPS35 BRWD3 TTTY14 FLVCR2 AURKA SMARCC1
SLC6A14 CNKSR3 AXIN2 DUSP8 ERBIN MICA LAT EVI5 CRLF1 TRAK2 COL27A1 TNFRSF21 NUDCD1 TMCC1 CSTPP1 ATP12A RNF220 PPP1R21 B4GALT2 EZH2 EMC8 MALT1 MAP4K4 KLHDC10 ECPAS
OGG1 CDK17 B4GALT5 USP42 ERGIC1 ELL2 NLGN2 SRCAP STK24 ING5 E2F1 TP53I11 MLYCD NBR2 CDON SLC2A10 SMURF2P1 ARL8B FOXRED1 CTBP1 CCDC148 CHST15 SLC13A3 ARMC8 LANCL1
MTMR2 FOXJ3 TMEM51 RBM38 LZTS2 HLF SLC36A4 SVIL-AS1 CNOT12 LNPEP SPG21 ASL FGGY SMARCA2 RABGEF1 PSMG4 TMC8 VPS33A CSGALNACT1 LINC02955 BCAR3 IRAK2 MSANTD2-AS1 TMX3 ZZZ3
NASP TCFL5 DIP2A NR1H4 AP2A1 CPEB4 NPEPPS CCDC91 SCIRT ACSL4 TPRXL PSAT1 SVIL MIR612 FIRRE LAS1L WDR59 LINC00355 SART3 MDM4 MCPH1 TASOR2 HDGFL2 TMEM39B CLASRP
WDR74 DCP1B TMPRSS6 DBI MAEA TTC17 PSMA6 CMIP PKP2 ZNF248 RAI14 GPC6 GTF3C1 LSM14B MEGF9 DNMT1 GPC3 STARD7 POM121C ZMYM4 CASC19 PPFIA1 CHD7 WASL YME1L1
BABAM2 LINC02609 SLC7A1 HSDL1 ELL ITFG2-AS1 NPEPL1 MACROH2A2 IFNAR2 IRS1 GCN1 ABHD17B AHR GRTP1 AQP3 SOX5 NOP14 MAPK6 PPA2 LRP5L TNFRSF10D SFXN5 VCAN IRF2 MCCC2
SUGP2 RALY DESI1 LRP5 MRPS31 RAF1 FNIP1 LIPE-AS1 BLOC1S5 SMCHD1 PCDHGB4 DICER1 NINL RELL1 ARID5B RPS6KA1 PAICS EIF4G1 ZNF337 MAGI1-IT1 KCTD13 PPARGC1A RNF11 EAF1 TEPSIN
PLOD2 LINC02476 UBASH3B PLCD1 ZNF189 ABTB1 ZDHHC7 CERT1 IL9RP3 CERS4 FAM182B BLOC1S5-TXNDC5 LINC00906 KBTBD11-OT1 WAC IGF2BP1 UMODL1 HSF2BP STK26 REEP6 ACTN4 DPY30 ARF1 ACVR2B PCGF3
MTMR10 BRD7 KDM2A EHD2 PIK3CB TAF6 SNIP1 LRRC1 DGCR2 VAMP2 PRDM4 CACFD1 SPIN3 LINC02210 SEPTIN8 ABCC2 MTM1 CPQ LRP11 ST7-OT4 ZNF791 EXD3 COG5 SNX5 PTPRU
TNS1 KSR1 CALD1 EIPR1 INF2 RPSAP52 PCDHGA4 KCNH6 TACC2 KDM7A DDX55 CLPTM1L PPP6R2 METTL8 NRF1 MMD NFIX SMARCC2 SERTAD2 ZIM2 IL32 TM9SF4 LIN52 PDIA6 ALB
SGMS1 TRIM10 ZNF140 PPP1R12B WDFY3 CPS1 ISY1-RAB43 SUGT1 CDK12 DNAH14 NREP CBFA2T2 RAB11FIP5 TPTEP2-CSNK1E SMAD5 UBE2K LMTK2 PCDHGB2 DENND11 VPS54 MIR29B2CHG ZC3HAV1 BRD8 YLPM1 COL4A5
TAS2R30 PIP5K1C COPB1 GJB1 SSBP3 RFXANK MERTK ELOVL6 ESCO1 GART VWCE TLCD5 DNAJC6 TXLNG CD226 SORT1 MTFR1 POLR2H SMIM14 SNAP47 DGLUCY CCDC150 CYP19A1 MICAL3 ERG28
EIF2AK4 ZNF850 BTBD1 GLG1 DAD1 FBRSL1 SFSWAP TFCP2 BRI3 UTRN ACO2 PLCB1 ATXN7 IMMT PRH1 MIR3609 SESN1 NR2F1-AS1 FAM156A EPS8L2 KDM4B CREBRF PIP4K2B PARD3B NUTM2A-AS1
NSUN6 PGRMC2 DLG3 DTX2P1 NEAT1 RAB40B SDF4 KCNAB2 SGTA ATP9B DNAJB11 ADGRA3 MED23 CCDC127 ASRGL1 GLDC PPHLN1 UBR5 SMOX RNU2-13P ACVR1 EOLA2-DT UPF3B RABL6 AMMECR1L
ARVCF CHN2 ITPR2 CISD2 GCNT2 VPS41 TBCD UNK CEP112 BRD2 MYADM NUP50-DT TELO2 OSBPL10 LINC01572 METAP1D PER2 TFR2 IGF2BP3 RSPH14 WASHC4 EPCAM-DT ACTR2 WDR35 HMGB2
PPP2R2A RBM33 SCNN1A VTA1 PSD SINHCAF FOXO3 RASGRF2 SMAD7 SCCPDH CCDC90B-AS1 SDCCAG8 CTDP1 KCNIP2 TSNARE1 PPP2R5E PPARD OTUD7B LIMD1 TMEM144 CDRT4 LINC00862 SNHG17 CRYZL2P-SEC16B ADAR
FUS ATG16L2 PECR SPTBN1 CLN8 CCND3 CCT6A CCDC18-AS1 MSH2 SART1 NOL4L TWF2 NEIL2 DCAF5 PIK3CA LIMK2 C8A SNAI3-AS1 ZC3H7A PHGDH MAML2 PCDHGA1 GNG4 ARHGAP5 RBFOX2
CUL7 HELLPAR GRK6 ZMYND8 ID2 NT5DC1 SCARB1 CBLB F11R CDIP1 OSBPL7 PRKRIP1 NUS1 DPH5 AREL1 SEC16B RNF126 GNB1L PCMTD1 TF SLIT3 GRB10 REST MFGE8 SMC6
CA5A LINC00313 PPP4R3A TCF3 KDM3B PFKFB3 CCAR2 SGSM2 CLTC TRMT11 CTNNA1 RALB DLG5 APOC4 ANO6 POU2AF1 PXN ITGAV TMEM39A ICAM1 EVC RBKS SLC8B1 LINC00115 TCERG1
PPIC C11orf24 ATM MSH5 KDM6B IGF1R RBSN PMFBP1 ACSL3 GET1-SH3BGR TUBGCP3 GRK3 PARD6G-AS1 USP13 NPLOC4 PDE3B PLLP KLHL14 PLCG1 COQ10B PRTG PACSIN2 MAP4K3-DT SF1 NFKB1
IAH1 OXSR1 COBL MYSM1 ZYX SCNN1D TRUB1 RARS2 LMCD1-AS1 HECTD4 RPGRIP1L RIN2 EXOC5 ZNF644 ADAM10 PDS5A SUPV3L1 SLC25A36 HSD17B2 FCHSD2 DUSP22 KANK1 ABCD3 DENND5B PTBP3
ABCB4 MCM3AP SMARCB1 PHC3 LINC01473 SCAP MAL2 ARNT EML4 SH3D19 CDC42EP4 SLC23A2 KMT2C PCDHGA8 ENTPD1-AS1 ARL14EP NUP210 PSD3 PTPN11 ACOT11 PCBP1-AS1 ILRUN PTPRS NFATC2 THRAP3
PTPRN2 SEMA4G ANO9 CA5BP1 SH2B2 PTPRK RNF169 AK4 IRF3 IFRD1 ITFG2 PIP4K2A ZNF507 ERBB2 CAPRIN2 SBF2 SHLD2 ZDHHC17 HGD CYB5R3 COBLL1 MACROH2A1 FTX ARB2A ERI2
SPRY4-AS1 UACA ABL1 RAB2A RBL2 ARK2N KDM4A NTMT1 SMIM8 FDFT1 MICU2 HMOX2 CCDC57 DSN1 ANKFY1 PSPC1 WDR4 PAK2 SELENOI PRKN SCAPER ATOSA FAM120B DAPK1 DENND4C
RNF38 EMSY PHF20 MNAT1 FST COL26A1 NHSL3 PPM1H ADGRG6 COPZ1 GPAM INO80D RPS6KB1 RAB14 FHOD1 PLPPR2 NPTXR GPT2 MYO5C BOK ATF7-NPFF EXOC6 LINC01399 ALG1 CDYL
ZNF12 HNRNPLL CDHR3 TBC1D7 LRFN1 MAN1A1 CHD2 SUN1 NAP1L4 AKAP9 UBE2H DSCAML1 CRTC1 PAPSS1 IARS1 CNOT6 TTC21B MIR4713HG RIMS3 ECE1 NCOA3 EP400P1 CEMIP2 LRRC8D LSM12
ZMAT2 MECP2 USP30 MKKS LIFR FRS2 ZBTB42 TSPAN4 SPAG7 CPVL AP3B1 KANK4 EPAS1 PAQR9-AS1 SPIRE1 ERCC2 RPTOR DENND4A ST7 SLC44A5 PTGR3 ELAVL3 TNIP2 FZD4-DT NUP98
BMF RB1 AOPEP ATG4B SERPINA6 C2orf72 FNDC3A ZNF623 NEDD9 WAPL-DT TMEM45B DUSP10 MIER2 WDSUB1 FDPS RBFOX1 PPP4R3B SETD1B CYFIP2 MATN3 ANKH FOXP4 FBLN1 INTS15 IBTK
WFS1 SPATA20 AMN1 SDHAF3 CTPS2 MYO1B CNOT6L NKRF CPE ABI2 RABGAP1 GREB1 SLC5A3 TBX2 COMMD10 NHEJ1 PSME4 ASPH DLGAP4 PACS1 LINC00106 RNF115 YTHDC1 EEF1AKMT2 DNMT3A
TTLL5 INHA SORBS1 TRIM44 BRF1 TRAPPC9 IQGAP2 AK2 LPGAT1 RAB8A GOLM1 SNX29 ZNF362 MGRN1 MIER3 ANKLE2 NRDC BCRP3 CCNH RAP2B ARRB1 PLEC ZNF148 HSD17B12 DENND1A
COX10-DT USP9X TIA1 PCGF5 PPP3CB TULP3 PRDM16 PCK2 CERS6 PPP1R10 SELENOS MIB2 PCCA DLEU1 CBX3 DCAF10 RPN1 KIAA1958 CAMTA2 MAP3K9 SLC27A1 BSCL2 DEPDC1B RNF123 WASF2
SLC67A2 CYB5A HLCS CRTC3-AS1 RFX3 CARHSP1 MARCHF6 USP24 GRN WDR89 ST6GAL1 ADAM20 DHRS3 PRKCZ KCNB2 PRELID2 ASAP2 CHM LUZP1 NFE2L2 NRBP1 SPTY2D1 RBM41 ATAD2B CHDH
HOXA3 ITCH STAT6 CAB39 SCN9A NT5C2 SEMA6B GBF1 MADD TXNL4A CHMP4B BHLHE40 TRIO CNNM2 TMEM179 ELF1 NR2F1 DNM2 ATE1 EDC4 RREB1 MIRLET7A1HG UPF1 EP400 KLHDC4
CNOT8 TFEB NARS2 USP37 CD99P1 ATP13A3 SNRK GLB1 TAF3 FLOT1 SPC25 SEPTIN2 ZCCHC14 LITATS1 USP10 DDX54 LRRC74A PARD6G MTCH1 ESYT2 NAF1 PARN ZFPM1 CEP192 SMIM15
VPS13B SPATS2 VIRMA TOPORS GCKR SOS1 RBM33-DT NPC1L1 OSTF1 LINC02994 CAVIN2-AS1 LRCH3 EWSR1 C5orf63 ZNF746 ZNRF1 DGKD ATOSB ANKHD1 ZNF383 C22orf39 PDHX MAML1 ZNF583 CLK3
GARRE1 RIOK1 QRICH2 RBM25 PARD3 ENPP3 DNAJC7 EFL1 ANXA7 SRP14-DT PNPO ABTB3 ADGRB2 RAB5C PEG3 THOC2 PLD1 ACOT7 CAMSAP3 DYNLRB2-AS1 ATP11A BMP2K SUGT1P3 LINC02934 XIAP
MTDH VIL1 ARL2 CWC22 C8orf44-SGK3 PHLDB2 MTERF4 AFP CEP95 PLEKHB2 USP25 NCEH1 BRAF POLR2D COPS5 EIF4E EIF4E2 DDX10 MYEF2 EBLN3P IGLON5 ALPK2 MSL1 CP AFF4
SLC39A13 VPS37A YY1AP1 MCMBP RASAL2 HIPK3 COPS7B ALG13 TRAM2 JPX SLC39A14 DOP1B CNOT9 DIPK2A VDAC1 ZNF384 PACC1 OLA1 GNPTG ZC3H11A FNDC3B DHX8 BICC1 WWC3 LMF1
MAGI2-AS3 SLC9B2 MAP3K14 CENPI CAST TGIF2-RAB5IF PLXNC1 AFF1 GDPD5 DHCR24 HERC2P2 IQSEC1 SND1 ABLIM3 SRF PTEN MTRR ARFIP1 SUB1 G6PD MAB21L4 ACAP3 RNGTT MOSMO RALGAPA1
CALU QRICH1 ASXL1 ZNF529-AS1 STK35 CFAP74 RASA2 EXOC6B SMAP2 ARHGEF3 PIGS ASPSCR1 TRIM71 C1QTNF1 SEMA6A MATCAP1 MTARC2 SHB OBI1 ADCY9 RNF125 ELP4 NBEA PHF19 CLN6
POFUT1 TTC7A DDX11-AS1 PELATON ARPC1B GLRX3 PHKA2 SYNGAP1 SLC12A9 SERPINB1 METTL9 PIM2 OSBPL9 GIGYF2 DTNA ZFHX3 RNMT EIF3E CLOCK TTL KCNE2 SDK1 EFHD2 EMID1 SSH2
PHF8 FBXO25 STX16-NPEPL1 CSMD1 SPPL3 TTC27 FLAD1 PI4KA TSPAN9-IT1 ZNF566 EBPL TPCN1 LINC02985 UCK2 PIAS4 MICAL1 WDFY1 SHTN1 ZFYVE9 ENPP7 BRWD1 YWHAQ TGFBR3 SNTB2 PTMS
TVP23C-CDRT4 TNPO3 KAT6A CARM1 DMTN GRAMD1A ETNK1 SH3RF3 NACC1 CDKN1A YAF2 XAB2 LDLRAD4 PDS5B DDX17 HECTD1 NDUFA5 ZBTB46 ZBED4 ZNF420 LINC01273 MYLK CSNK1G1 PDE7B TAB2
ZFYVE26 NUP160 NECTIN1 SERGEF SPART SEC23IP RNF215 ARID3B ANKMY1 SARDH TBX2-AS1 AMDHD1 LARGE1 LRRC59 WDR43 ZNF827 ETS2-AS1 PVRIG2P ABCA1 SCYL2 MSRB2 SLC38A4-AS1 NCOA5 EPRS1 MZF1-AS1
RNH1 SRPK2 TOM1L2 LINC02210-CRHR1 ZBTB38 TLE1 KRTAP5-AS1 PWAR5 LZTS3 HIRA USP7 FBN3 CACNA1B PPP1R7 RBAK RNF217 TNFSF4 CDK16 TGFB1 ZNF169 GRAMD4 JMJD1C USP36 MPZL3 COL18A1-AS1
BCAR1 CLIP1 FLNB SCARNA9 VAV2 CELSR1 C8orf44 LMAN1 LMBR1 ST3GAL4 CTPS1 OXR1 WHAMM POLR2F KIF3C TAPT1 OTULIN CLIC4 DEPTOR RFC3 MAPKAPK5 TMEM44 FBXO41 RANBP1 WASHC3
USP3 PLEKHA7 SUGCT NKD1 PALM PCTP NUCB1 ZDHHC2 FZR1 LYSMD3 CLIP2 LONRF3 LINC01250 ULK1 LINC02344 PLEKHO2 SOD2 THADA DPY19L3 MAX ZNF7 THSD4 SLC7A2 AIFM2 AGFG2
HPCAL1 IQCE FGD4 WDFY2 ALG14 UBAC2 SCAF11 ATP9A ARMC9 WWC2 WWP2 EDA2R PRR14L PLCXD2 DNAJB6 DOCK4 JADE3 LRRC8A COL7A1 TNRC18 SDHAP3 BCL2L2-PABPN1 TBX15 GPX3 SLC39A3
RBM26 TENT4A DYNC1LI1 RIC1 BTBD7 PITPNB SLC22A23 STX18 SLC20A2 RHEX AIG1 APOC4-APOC2
